Organism: Xenopus tropicalis
Source: Gene Ontology annotations
Aspect: biological process
Evidence codes: IBA biological aspect of ancestor; ISS sequence or structural similarity

Genes annotated directly (3):
- tmem64 (transmembrane protein 64): involved in, IBA
- def8 (differentially expressed in FDCP 8 homolog): acts upstream of or within, ISS
- tnfrsf11a (tumor necrosis factor receptor superfamily member 11a): involved in, IBA

GO term: positive regulation of bone resorption
Any process that activates or increases the frequency, rate or extent of bone resorption.
Identifier: GO:0045780
Synonyms: up regulation of bone resorption; up-regulation of bone resorption; upregulation of bone resorption
Parent terms: is a regulation of bone resorption; is a positive regulation of multicellular organismal process
Regulates: positively regulates bone resorption
